Organism: Mus musculus
Source: singleCellBase
Tissue: Brain

Markers, PMID 32650816 (2):
Ntn1, Slc6a3

Cell type: Basal ganglia, Brain
Papers: DISC:a highly scalable and accurate inference of gene expression and structure for single-cell transcriptomes using semi-supervised deep learning
